Relations of Homo sapiens COL6A3 in MSigDB transcription factor motif sets, through Pathway Commons

COL6A3 has its expression controlled by ATF3; DDIT3; ELF1; ETS2; HSF1; MSX1; PAX4.